GTEx Pancreas 20-29 vs 40-49
Homo sapiens, Harmonizome dataset GTEx Tissue-Specific Aging Signatures

aging signature described by "GTEx [Tissue] [Background Age] vs [Sample Age]" (Genotype Tissue Expression)

Set type: tissue sample
Association: gene-tissue sample associations by differential expression of gene across tissue samples
Measurement: gene expression by RNA-seq

Increased expression (1):
SHC3

Decreased expression (1):
SYT15
